# regulation of acute inflammatory response

Organism: Bos taurus
Source: Gene Ontology annotations
Aspect: biological process
Evidence codes: IEA electronic annotation; ISS sequence or structural similarity

Any process that modulates the frequency, rate, or extent of an acute inflammatory response.

Genes annotated directly (3):
- DNASE1 (deoxyribonuclease 1): involved in, IEA; ISS PMID:29191910
- DNASE1L3 (deoxyribonuclease 1L3): involved in, IEA
- LRP1 (LDL receptor related protein 1): involved in, IEA

Further genes annotated to more specific terms (8):
ZP3 IL6 FUT7 PARK7 F12 PTGS2 TNFSF11 TNFRSF11A

Identifier: GO:0002673
Parent terms: is a regulation of inflammatory response
Regulates: regulates acute inflammatory response
Child terms with annotated genes: Factor XII activation (1); positive regulation of acute inflammatory response (6); regulation of acute inflammatory response to antigenic stimulus (3); regulation of fever generation (3)
